Disease: cone-rod dystrophy 16
Species: Xenopus tropicalis
Database: Alliance of Genome Resources disease annotations
Description: A cone-rod dystrophy that has material basis in homozygous or compound heterozygous mutation in the C8ORF37 gene on chromosome 8q22.
Identifier: DOID:0111022
Synonyms: CORD16
Parent terms: is a cone-rod dystrophy; is a retinitis pigmentosa
Evidence codes: IEA electronic annotation

Associated genes (1):
- cfap418 (cilia and flagella associated protein 418): implicated via orthology, IEA based on CFAP418 (Hsa), Cfap418 (Mmu)
